# lacrimal gland development

Organism: Gallus gallus
Source: Gene Ontology annotations
Aspect: biological process
Evidence codes: IEA electronic annotation

The process whose specific outcome is the progression of the lacrimal gland over time, from its formation to the mature structure. The lacrimal gland produces secretions that lubricate and protect the cornea of the eye.

Genes annotated directly (2):
- FGF10 (fibroblast growth factor 10): involved in, IEA
- IGSF3 (immunoglobulin superfamily member 3): involved in, IEA

Identifier: GO:0032808
Parent terms: is a gland development; part of exocrine system development
